edaravone
Homo sapiens, DSigDB

Evidence: ChEMBL activity

Targets (3):
- CYP3A4 (cytochrome P450 family 3 subfamily A member 4): Potency 25118.9 nM
- ALDH1A1 (aldehyde dehydrogenase 1 family member A1): Potency 5011.9 nM; Potency 10000.0 nM
- CYP1A2 (cytochrome P450 family 1 subfamily A member 2): AC50 12589.2 nM
